# intermediate coronary syndrome

Organism: Caenorhabditis elegans
Source: Alliance of Genome Resources disease annotations
Evidence codes: IEA electronic annotation

Precordial pain at rest, which may precede a MYOCARDIAL INFARCTION.

Associated genes (12):
- acn-1 (Inactive angiotensin-converting enzyme-related protein): marker via orthology, IEA based on ACE (Hsa)
- akt-1 (Serine/threonine-protein kinase akt-1): marker via orthology, IEA based on AKT1 (Hsa)
- akt-2 (Serine/threonine-protein kinase akt-2): marker via orthology, IEA based on AKT1 (Hsa)
- daf-18 (Phosphatidylinositol 3,4,5-trisphosphate 3-phosphatase and dual-specificity protein phosphatase daf-18): marker via orthology, IEA based on PTEN (Hsa)
- hmgr-1 (3-hydroxy-3-methylglutaryl coenzyme A reductase): implicated via orthology, IEA based on HMGCR (Hsa)
- srp-2 (Serpin domain-containing protein): marker via orthology, IEA based on AGT (Hsa)
- srp-6 (Serpin domain-containing protein): marker via orthology, IEA based on AGT (Hsa)
- srp-7 (Serpin domain-containing protein): marker via orthology, IEA based on AGT (Hsa) | implicated via orthology, IEA based on SERPINC1 (Hsa)
- srp-8 (Serpin domain-containing protein): implicated via orthology, IEA based on SERPINC1 (Hsa) | marker via orthology, IEA based on AGT (Hsa)
- trx-1 (Thioredoxin-1): marker via orthology, IEA based on TXN (Hsa)
- trx-4 (Thioredoxin): marker via orthology, IEA based on TXN (Hsa)
- zmp-5 (Peptidase metallopeptidase domain-containing protein): implicated via orthology, IEA based on MMP1 (Hsa)

Identifier: DOID:8805
Synonyms: angina at rest; anginal chest pain at rest; impending infarction; Myocardial Preinfarction Syndrome; myocardial preinfarction syndromes; Preinfarction Angina
Parent terms: is a coronary artery disease; is a Angina Pectoris
